PMC7333460-Table 4.xlsx-miRNA NS up-Gene
Homo sapiens, Enrichr library Rummagene signatures

Study: PMC7333460
Set type: gene sets mined from supplementary tables of open-access papers
Resource: https://rummagene.com/

Labelled up (44):
- ACOT7 (acyl-CoA thioesterase 7)
- ACTA1 (actin alpha 1, skeletal muscle)
- ATP1B1 (ATPase Na+/K+ transporting subunit beta 1)
- BCL11A (BCL11 transcription factor A)
- CCND2 (cyclin D2)
- CDAN1 (codanin 1)
- DTNA (dystrobrevin alpha)
- EDNRB (endothelin receptor type B)
- EIF4A1 (eukaryotic translation initiation factor 4A1)
- EZR (ezrin)
- GLDC (glycine decarboxylase)
- GPM6B (glycoprotein M6B)
- GRSF1 (G-rich RNA sequence binding factor 1)
- H3-3A (H3.3 histone A)
- H3-5 (H3.5 histone)
- HNRNPA2B1 (heterogeneous nuclear ribonucleoprotein A2/B1)
- IRF2BPL (interferon regulatory factor 2 binding protein like)
- JARID2 (jumonji and AT-rich interaction domain containing 2)
- LDLR (low density lipoprotein receptor)
- MAP7 (microtubule associated protein 7)
- MAT2A (methionine adenosyltransferase 2A)
- NUCKS1 (nuclear casein kinase and cyclin dependent kinase substrate 1)
- PPM1B (protein phosphatase, Mg2+/Mn2+ dependent 1B)
- RASL11B (RAS like family 11 member B)
- RBM47 (RNA binding motif protein 47)
- RBPMS2 (RNA binding protein, mRNA processing factor 2)
- SCD (stearoyl-CoA desaturase)
- SEPHS1 (selenophosphate synthetase 1)
- SFRP2 (secreted frizzled related protein 2)
- SLC16A12 (solute carrier family 16 member 12)
- SLC25A4 (solute carrier family 25 member 4)
- SOX2 (SRY-box transcription factor 2)
- SOX4 (SRY-box transcription factor 4)
- SRSF2 (serine and arginine rich splicing factor 2)
- SRSF6 (serine and arginine rich splicing factor 6)
- TDG (thymine DNA glycosylase)
- TFG (trafficking from ER to golgi regulator)
- TFRC (transferrin receptor)
- TMEM258 (transmembrane protein 258)
- TMSB10 (thymosin beta 10)
- UCHL1 (ubiquitin C-terminal hydrolase L1)
- VCL (vinculin)
- XPNPEP3 (X-prolyl aminopeptidase 3)
- ZFP42 (ZFP42 zinc finger protein)
